# Respiratory chain complex I (beta subunit) mitochondrial

Organism: Homo sapiens
Source: Harmonizome dataset CORUM Protein Complexes
Set type: protein complex
Association: protein-protein complex associations from curated complexes
Measurement: association by literature curation

Genes (16):
NDUFB1, NDUFB5, MT-ND5, NDUFB11, NDUFB8, NDUFB7, NDUFAB1, NDUFB6, NDUFB2, MT-ND4, COXFA4, NDUFB3, NDUFB10, NDUFC2, NDUFB9, NDUFB4

Link: http://mips.helmholtz-muenchen.de/genre/proj/corum/complexdetails.html?id=2914
